Organism: Arabidopsis thaliana
Source: Gene Ontology annotations
Aspect: biological process
Evidence codes: IMP mutant phenotype

Genes annotated directly (2):
- EMB2757 (Transducin/WD40 repeat-like superfamily protein): acts upstream of or within, IMP PMID:16113228
- GEA6 (Stress induced protein): acts upstream of or within, IMP PMID:19073649

GO term: acquisition of desiccation tolerance in seed
The process in which a seed acquires tolerance to severe drying, before entering into a dry, either dormant or quiescent state.
Identifier: GO:0048700
Parent terms: is a developmental process involved in reproduction; is a acquisition of desiccation tolerance; part of seed dormancy process
